Organism: Homo sapiens
Source: Harmonizome dataset GeneRIF Biological Term Annotations
Set type: biological term
Association: gene-biological term associations from literature-supported statements describing functions of genes
Measurement: association by literature curation

Genes (38):
- HIF3A (hypoxia inducible factor 3 subunit alpha)
- F7 (coagulation factor VII)
- SDC1 (syndecan 1)
- TNFRSF11B (TNF receptor superfamily member 11b)
- BMP2 (bone morphogenetic protein 2)
- NOCT (nocturnin)
- LILRB4 (leukocyte immunoglobulin like receptor B4)
- ACKR3 (atypical chemokine receptor 3)
- CD3D (CD3 delta subunit of T-cell receptor complex)
- TNFSF11 (TNF superfamily member 11)
- CD46 (CD46 molecule)
- DCLRE1C (DNA cross-link repair 1C)
- CD44 (CD44 molecule (IN blood group))
- JAK3 (Janus kinase 3)
- CD3E (CD3 epsilon subunit of T-cell receptor complex)
- CXCR4 (C-X-C motif chemokine receptor 4)
- MET (MET proto-oncogene, receptor tyrosine kinase)
- IL2RG (interleukin 2 receptor subunit gamma)
- FST (follistatin)
- VEGFA (vascular endothelial growth factor A)
- IL7 (interleukin 7)
- MUC16 (mucin 16, cell surface associated)
- HIF1A (hypoxia inducible factor 1 subunit alpha)
- ADA (adenosine deaminase)
- RAG2 (recombination activating 2)
- HPSE (heparanase)
- SERPINA1 (serpin family A member 1)
- CHD7 (chromodomain helicase DNA binding protein 7)
- RAG1 (recombination activating 1)
- TNF (tumor necrosis factor)
- MYC (MYC proto-oncogene, bHLH transcription factor)
- SLC6A4 (solute carrier family 6 member 4)
- IFNAR2 (interferon alpha and beta receptor subunit 2)
- EPCAM (epithelial cell adhesion molecule)
- PROX1 (prospero homeobox 1)
- IL7R (interleukin 7 receptor)
- RAD54L (RAD54 like)
- KDR (kinase insert domain receptor)

Gene set: scid
